Organism: Mus musculus
Source: Alliance of Genome Resources disease annotations
Evidence codes: TAS traceable author statement

Associated genes (1):
- Map3k20 (mitogen-activated protein kinase kinase kinase 20): implicated, TAS (Map3k20<em2Smun>) PMID:26755636

Further genes annotated to more specific terms (4):
Dlx5, Dlx6, Trp63, Wnt10b

Disease: split hand-foot malformation
A bone development disease characterized by malformation of the central rays of the autopod and presenting with syndactyly, median clefts of the hands and feet, and aplasia and/or hypoplasia of the phalanges, metacarpals, and metatarsals. Some patients also have mental retardation, ectodermal and craniofacial findings, and orofacial clefting.
Identifier: DOID:0090020
Synonyms: lobster-claw deformity; split hand/foot malformation; split-hand deformity; split hand foot deformity
Parent terms: is a bone development disease; is a Congenital Limb Deformities
Child terms with annotated genes: split hand-foot malformation 1 (2); split hand-foot malformation 4 (1); split hand-foot malformation 1 with sensorineural hearing loss (1); split hand-foot malformation 6 (1)
